# regulation of chemotaxis

Organism: Drosophila melanogaster
Source: Gene Ontology annotations
Aspect: biological process
Evidence codes: IEA electronic annotation

Any process that modulates the frequency, rate or extent of the directed movement of a motile cell or organism in response to a specific chemical concentration gradient.

Genes annotated directly (2):
- Pi3K92E (Phosphatidylinositol 3-kinase 92E): involved in, IEA
- sli (slit): involved in, IEA

Further genes annotated to more specific terms (24):
Shc, stan, Elp3, Wnt5, lola, S6k, mmy, mTor, tap, NetB, pk, LRP1, raptor, Ppt1, AMPKalpha, Vang, fz, chic, dsh, Lrt, Rac1, Rheb, NetA, Hr51

Identifier: GO:0050920
Parent terms: is a regulation of response to external stimulus; is a regulation of locomotion
Regulates: regulates chemotaxis
Child terms with annotated genes: positive regulation of chemotaxis (3); negative regulation of chemotaxis (2); regulation of negative chemotaxis (1); regulation of axon guidance (20); regulation of muscle cell chemotaxis toward tendon cell (1)
